Compound: cefazolin
Species: Homo sapiens
Database: DSigDB
Evidence: text mining of abstracts

Genes named with it (4):
- PLXNA3 (plexin A3): PMID 22998666, 24594746, 20093756, 24476018, 24139632
- SLC9A6 (solute carrier family 9 member A6): PMID 24360305, 21170640, 22046511, 23659559, 23118474, 24286853
- KSR1 (kinase suppressor of ras 1): PMID 24380609, 22772881, 22207273, 23891665, 24091131, 20432947
- ALB (albumin): PMID 22833246, 24492261, 22476119, 24080664, 21111139, 24416908
